Organism: Homo sapiens
Source: ChIP-Atlas target genes
Method: ChIP-seq peaks within 1 kb of the transcription start site, averaged over public experiments; at most 1,000 genes are listed

Genes ranked by mean peak score (1000):
NPAS4, XKR7, IQSEC3, MAF, EPB41L4B, CELSR3, RANBP3, HTR5A, RAB37, SERPINE1, CPLX2, MAMSTR, DHRS13, HES1, EFNA1, SP5, L1CAM, SPOP, MBNL2, SH3D19, PRKCE, SCRT1, SNTB1, MEIS1, MTRNR2L2,
BARHL1, GLRA1, PTGDR2, ARHGAP4, ANP32E, SRCIN1, HSPE1-MOB4, HSPE1, HSPD1, EPHA10, SEMA4G, MAGI1, MAPK8IP2, TRIB1, CASC3, CHGB, MTRNR2L8, MOGAT3, ZNF827, RNF220, GPR137, CBY3, SCRT2, NREP, MOGAT2,
LIN54, APOLD1, MAP3K2, SNAP25, KATNA1, MEIS2, MMP24, PMS2, AIMP2, HPCA, NTSR2, CTDSPL, C2, CCDC92B, HES3, KDM3A, KLF11, C2CD2, LHFPL5, ACAD9, JADE2, CEP295, SH2D6, CHRNB2, ZNF84,
PTPRN, GDAP1L1, ANK1, SOX5, LEMD3, NPPB, SYT7, SLC6A6, FST, SLC7A6OS, PRMT7, SST, PIK3R3, ODC1, SLC12A5, BBC3, UNC80, GCFC2, STON2, VGF, SLC39A3, SVOP, TMEM181, RMND5A, VWC2L,
FOXP1, PDE1C, TIGD1, EIF4E2, HMGA1, RBM28, GPRC5C, DIXDC1, SPAG4, IGFBP1, CDK8, STMN3, AATF, TCTN1, CYB5R4, ANKRD36, CMTR2, SRRM3, PET117, KAT14, EPM2A, DIABLO, CDIP1, OGDHL, KCNK12,
DNAJC6, TOMM34, GPR6, PAICS, MFF, TMX3, CCDC102B, MOB4, FAM117B, BICDL1, SEZ6L2, ASPHD1, SLC25A36, SCGN, PTPRS, SEZ6, MTURN, NEDD4L, PGBD5, ZNF219, EVI5, TMEM98, RABGGTA, CABIN1, MARCHF4,
ANKRD36C, PMVK, SCAMP5, PDE4C, NRL, S100P, PDE4D, CHRM4, HBQ1, TIGD2, NEURL2, CTSA, CHGA, ENO1, WTAP, SOD2, LSM14B, DNAJC11, ANP32A, UNC93B1, PEMT, KIFC3, CDH22, GRM1, INSR,
TOP2B, CERS6, NAT8, AP3B2, NR2F1, PKP4, ATP6V0E1, TPH2, IKZF3, LOC100289561, RNF130, RFC1, HMGA2, WDR74, GRM2, ABTB3, CRH, PPM1M, PHF1, COPS6, ZNF362, STK25, NEK2, PTPRU, CDCA7,
NAB2, VNN3P, DTD2, NR1D1, KCNH6, NRSN1, NFE2L1, TINF2, RRP1B, HSF2BP, HS3ST2, NHERF2, VGLL4, NOC3L, CPNE4, PUM2, PPARGC1A, SLBP, HEMK2, PCNA, RBM33, NPRL2, CYB561D2, GJA10, SPRYD4,
NID1, NSUN5, KIAA1958, HSDL2-AS1, LDB1, SMAP2, HOXD1, HNRNPF, SLC16A3, TOMM5, UCKL1, WDTC1, SAYSD1, USP14, NLRC4, EGLN2, HLCS, LAMP1, RPL31, ZNF292, SPHK1, PLPPR1, CHPT1, SLC51B, SYNDIG1L,
AGPS, SHANK2, PEDS1-UBE2V1, PEDS1, LYST, TMEM186, PMM2, SGTA, PPP1R3C, POLE4, CISD1, ACSL5, ABLIM1, UNC13A, TBC1D13, SF3A2, PLEKHJ1, MIPOL1, LOC110384692, C4B_2, C4B, C4A, CMTM3, ZFYVE27, UBE2Q1,
GTF3A, GMCL1, HRH3, FOXRED2, CCNL1, NDUFAF5, MTHFD2, ESF1, SKP1, SCAND1, LRRC59, TEX14, SLC25A10, RAD51C, CNPY3, HDAC2, ESYT3, E2F6, ACTL6B, TMEM179, ANAPC11, ALYREF, LACC1, KPNB1, CCDC122,
EPB41L1, ACSL6, TUBGCP3, HDDC2, NT5C2, SLC45A4, SLC25A21, RAD50, HES6, S100A8, ABCC6, WDSUB1, PLEKHM3, USP37, CNOT9, IFT38, NME6, AIF1, G6PC3, PDGFB, ETV4, THUMPD3, CLCN7, ATIC, PRMT5,
SMYD5, GTF3C3, GPR158, F7, CUEDC1, CNPPD1, LDHA, HDAC4, PIP4P1, STAT3, PGRMC2, MSANTD3, MRPL38, DDX1, BAIAP2, SRP19, TMEM106B, URGCP, UBE2D4, IQGAP2, HECTD1, CCDC107, XRCC5, SPAG5, PTDSS1,
MTERF3, CFDP1, ARMC5, RTL10, GNB1L, CTXN2, NSG2, IGFBP4, FAM163B, DHDDS, RYBP, RSPH3, TTI2, TCAIM, RNASEH1, KRI1, CPQ, ZCCHC3, TRPM7, NAGK, GRIA2, AP3S2, UTP11, HSF4, CNTRL,
C5, SCG3, PLEKHG4, NUCLEOLIN, HHIPL1, CCDC85C, ZBTB35, VRK2, HNRNPDL, ENOPH1, EFCAB13, AKAP10, CDK5RAP1, TRIM67, NFATC3, DNA2, GRIN1, CYB5A, LDLRAD4, CDC16, SFT2D2, REX1BD, NUF2, GID8, DIDO1,
CYB5R3, ABCA3, MEX3D, GOPC, NOP14, GRK4, ARHGAP12, NAA20, PCCB, MGAT4A, MRPL44, NEK3, MC1R, CAMSAP3, GPCPD1, KANSL3, EBAG9, SLC25A13, SIRT4, SEH1L, SNRPB, PRKDC, MCM4, ASB9, OBSL1,
INHA, TOB2, PAQR7, OSTM1, FAM227B, DTWD1, LMCD1, FANCL, EEF2K, AXIN2, TRIB3, KCNB1, GPR78, AGGF1, ELF2, DDAH1, TFDP1, RAB3GAP2, THNSL1, DYNLT4, R3HDM2, MSL2, DDX56, BTBD19, NMS,
FUS, SCAF11, RAD9A, FRG1, UBE2K, MSH6, RIOK2, LRRC37A3, CSTF1, AURKA, USP4, SRP54, MTF2, FAN1, ATOH7, PPP4R3A, IPO4, RNF227, IRF9, CKMT1B, DHRS2, PGD, ANKRD34C, ZKSCAN2, TMEM248,
FKBP9, ZNF337, LOC112694756, CFAP418, XYLB, PHF3, ANKRD36B, XKR4, NANP, AK2, HMGN3, TTPAL, STX16, ARFGAP3, H4C12, GOLGA7B, ATP9A, OPRM1, PEX3, E2F1, ATP6V1B2, ADAT2, RBM45, HLF, PTGES3,
MLH3, KHDRBS1, GOLGA8A, EBPL, DRG2, TCFL5, STARD9, SRSF6, NET1, CKMT1A, CGREF1, ALKBH2, MRPL58, HAAO, AKAP11, NFAT5, WDR36, TMEM242, HNRNPC, TSEN54, LTV1, CASKIN2, PKLR, CPNE9, CLVS1,
CKLF-CMTM1, CKLF, RUNDC3A, RPTOR, MAP2K2, SMC3, MEST, AMER3, LUC7L, WASHC4, FAAH, PPP4R3B, NEK6, NCOA5, CCDC88A, BNIP3, AKR1A1, RBL1, POLR2J3, FABP1, EPHX2, THAP5, MLLT1, DNAJB9, BRMS1L,
ZNF566, ZNF420, SLX4IP, PALB2, DCTN5, TNFSF4, DNAH14, DTNA, BCL7C, TTC7A, MCFD2, MPHOSPH6, MIA2, FERMT1, UBAP2L, NFKBIA, NBPF1, EXOC2, LTAP1, DBP, DUSP28, ANKMY1, CHAMP1, ZCCHC7, TUBA1B,
SMARCD2, RPL27, PAQR4, OSGEP, APEX1, ZNF148, PCDH1, FMNL3, DHRS4, DCP1A, KIF27, C17orf75, ARHGDIA, STXBP6, SMPD3, FGFBP3, SLF2, NT5C, HEATR5A, FRA10AC1, EXOSC6, MAP2K7, MRPL3, ELOVL1, ZGPAT,
GNPDA2, GINS1, FANCA, ARFRP1, MLXIP, MESP2, ABCF1, SMURF1, MLLT3, MGA, TSEN15, DYNLT2, SEC14L1, KCTD5, ERMARD, PSMA1, PDE3B, GPN3, FOXN2, FAM216A, EIF2B3, CENPA, TBCB, STXBP2, RCBTB2,
POLR2I, MED31, LCLAT1, H1-2, C17orf100, PSMF1, HAPSTR1, QTGAL, EPS8, DCLRE1C, C9orf85, ANO10, ABHD5, ABHD17B, COPS4, RAP2B, PDCD2L, ESCO1, ALG8, RASGRF2, RANBP2, G2E3, EIF3B, C11orf52, DPF1,
ZNF564, TM7SF3, TDRD7, SOWAHC, SEPTIN10, CBFA2T2, AIP, MYBL2, C7orf25, ARHGAP24, VTA1, NMBR, YTHDF1, VPS29, RAD9B, PYCR1, APEH, AAR2, USP10, HCRT, GDAP1, CX3CL1, SANBR, TXLNA, SLC36A4,
PRLHR, INKA2, GFPT1, DPY19L4, CUTA, UBE2D3, POLR2C, KCNS2, CISD2, BSN, GREB1, DRAP1, DGCR8, CRLS1, C11orf68, NOL10, LIM2, E2F3, XTBD1, SRSF1, PRDX1, MNAT1, XRN2, NR0B2, L3HYPDH,
JKAMP, FAM120B, TSPAN10, SULT1A4, SULT1A3, SRFBP1, RAD54L2, NPLOC4, H4C3, GTF2H2C_2, SNRPD1, MBD3, BUD13, LUC7L3, TSLIG3B, CAMTA1, SIRT1, SEC24A, PTPN4, PSMD7, EZH1, CSE1L, ANKEF1, SLC3A2, MACIR,
INTS12, GSTCD, CPPED1, AARS2, TACO1, RPL5, MRPS31, IDH1, DNMT3A, ANKRD18A, TSLIG1, RBBP4, STX18, SRSF2, SCFD1, MFSD11, BPTF, UCP2, SNRPB2, NME1-NME2, NME1, YARS1, S100PBP, MRPL53, MED23,
COPS7A, C10orf88, RIOK1, NOL3, GGA2, ELOVL3, CAGE1, RBM18, NPDC1, MRRF, BARD1, SPATS2L, PEBP1, MRPS23, GGACT, FAAP20, ATXN1L, USP36, TPRA1, TFB1M, SLC16A6, NDUFAB1, MCM2, ARSG, VARS2,
SORT1, EVC2, EVC, ARL5A, TPBGL, THUMPD2, RAP1GAP, LRRC58, GABPB1, CCN2, ZBTB9, SNF8, PSMD3, POGK, OPA1, LDAH, ZSWIM7, TTC19, TBC1D15, NSFL1C, MRPS10, ICAM1, DCPS, OXA1L, NDUFS7,
MTHFS, KAT5, SPMIP6, TM9SF1, SUGCT, SLC9B1, MPLKIP, MAX, LAMTOR5, RHOB, NUP85, CCDC83, TXNDC16, THUMPD1, SSTR5, GPR137C, CACYBP, CA5A, B3GAT2, ALG1, TRIM52, RGMB, MTHFD1, MORC2, ZNF783,
TRPC4AP, SYP, AP3S1, ZC3H7A, TPM3, TMA16, TEFM, DLX2, SCAPER, SAR1B, METTL8, DCAF17, ACTR3, RBM34, GATAD2A, EPB41L5, DISP2, RMND1, FAM177A1, DCPH1, CWC25, SNRPE, SLC24A1, RTN2, NGEF,
INTS14, ZNF124, LONP1, DIP2C-AS1, CATSPERD, ZNRF2, UAP1, SMG1, POLR3G, PIGF, NCOA3, MBLAC2, CRIPT, ZNF280D, SULT1A1, SNAI1, PPFIA3, DNAJC3, COPS7B, C19orf73, SORBS2, SLC11A1, PUS10, PEX13, LRP2BP,
GTF2H2, ANKRD37, POM121, PGLS, GOLIM4, DCAF11, RPP38, RAB5IF, HEXD, HESX1, GTF2H2C, ATRN, APPL1, HPCAL1, GNG4, EAPP, COG7, NADK2, ITGB3BP, FGA, EFCAB7, ZNF644, ZHX3, TIGD6, SPG7,
POU4F1, MRPS15, HMGXB3, CCNJ, ZNF286A, WASHC2C, TSR1, SGSM2, DIP2A, TRMT2A, SOX12, ROMO1, RANBP1, PTPN18, NFS1, SERPINB1, PPP1R3E, B9D1, APMAP, AVEN, SETD6, RBM27, PRORP, PPP2R3C, LAP3,
GORASP2, FILIP1L, FHIP1A, ASCC3, AGT, ABCC4, ZNF891, ZNF10, PIMREG, MAB21L3, F10, SPTSSA, SPG11, GDI2, EDC4, YPEL1, RMDN1, RHBDD1, MAPKAPK3, IRS1, CISH, VPS25, THTPA, MAPK8IP1, PARP16,
LRRC1, FRAT1, DMAP1, COQ8A, CCR7, UTS2R, TRIM74, TNFRSF21, TNFAIP8, SDK1, RPL10A, CTNNB1, WASHC2A, TOB1, LRRC10B, ZNF341, ZNF236, UBAP2, RIF1, RALGDS, POLDIP3, KIF2A, EXD1, CHP1, CEP68,
C3orf52, ASPH, ZNF451, MTIF2, PDRG1, EFTUD2, DNAAF19, ZNF248, SRPK1, PSMG4, MESP1, KMT2C, VMP1, SLC37A4, REPIN1, PTRH2, HMGB1, WDR35, TRMT6, MCM8, SF3B6, RSL1D1, PTP4A2, PFN2, KCNH4

Factor: ZBTB43 (zinc finger and BTB domain containing 43)
